Organism: Caenorhabditis elegans
Source: WormEnrichr library GO Biological Process AutoRIF Predicted zscore
Set type: genes predicted for the term from their co-expression with genes already linked to it

Genes (200):
unc-103, tmem-132, glc-3, aat-5, rbf-1, mgl-3, tbc-16, ptp-3, dop-3, F21C10.3, gpa-7, olrn-1, cpna-5, clip-1, unc-14, jip-1, snt-4, rab-3, nca-2, trk-1, tyra-3, dop-2, nhr-40, sol-1, jph-1,
hif-1, dyc-1, DH11.5, amt-3, clh-2, dgk-1, unc-79, egl-8, gar-2, T28D6.5, tpa-1, Y54G2A.26, unc-10, mfsd-6, cha-1, pdf-1, inx-1, nep-26, exp-2, F20D6.8, trp-2, frm-3, che-12, F32B5.7, nep-21,
gpcp-1, gpa-3, egl-2, sad-1, kcnl-3, flp-1, unc-77, kvs-2, T13H5.1, T28D6.4, cdka-1, shl-1, slo-1, hlh-30, unc-80, lge-1, dlk-1, marc-5, npr-2, ZC581.9, slo-2, rhgf-1, sphr-1, cah-6, pdfr-1,
twk-43, sul-2, tom-1, F57C7.4, glb-24, unc-17, pde-3, Y73F8A.5, kin-1, unc-43, nrsn-1, miz-1, ilcr-1, nlp-14, bam-2, eat-4, cal-4, nssp-70, pitp-1, F21D12.3, shk-1, M02E1.1, K02F2.5, prhg-1, acy-1,
unc-64, sbt-1, scd-2, arcp-1, aex-3, nep-11, bug-1, ptl-1, kin-29, C03H5.6, pll-1, ncx-4, M03C11.1, cab-1, F54E4.3, nhr-1, ckr-2, T12A7.2, K05F1.6, unc-25, unc-49, VM106R.1, nrx-1, kvs-3, jnk-1,
ckk-1, nlp-8, unc-41, kcnl-1, dmsr-1, rgs-6, lim-9, cmk-1, syd-1, unc-9, unc-73, apt-9, mec-1, dmsr-8, F54G2.1, dgk-3, W05H12.1, tag-180, F33G12.6, unc-104, unc-2, ida-1, abts-3, cest-19, nhr-88,
pde-1, arrd-6, dop-5, avr-14, sem-4, lgc-56, unc-13, gbb-1, dyn-1, glr-5, plc-1, sipa-1, acy-2, ubc-17, fmil-1, pde-4, ZK265.7, camt-1, egl-21, unc-18, daf-5, H10E21.5, egl-19, F28E10.1, gar-1,
C26D10.6, H01G02.3, C29H12.6, qui-1, unc-7, seb-3, F10E7.9, tbc-8, C06E7.2, npr-3, gbb-2, rga-6, mpz-1, frm-8, srsy-2, rpy-1, lgc-39, unc-1, gpr-158, ccb-1, unc-36, twk-17, pghm-1, madd-4, dgk-5

Gene set: cellular response to starvation (GO:0009267)
